Gene set: BL7655 (C2orf3)
Species: Homo sapiens
Database: Harmonizome dataset NURSA Protein Complexes
Set type: protein complex
Association: protein-protein complex associations by identification of protein in complex recovered using IP-MS
Measurement: protein complex by immuno-precipitation followed by mass spectrometry

Genes (63):
AHNAK AP2B1 APOE ATG4C CD2BP2 CDC5L CPSF6 CSTA CTBP2 DCD DHX15 DHX8 DHX9 EEF1A2 EFTUD2 EXOSC2 FGA FGB FGG FHL3 FLNA GCFC2 GOLGA1 HNRNPU HSPA1B
HSPA2 HSPA5 HSPA6 HSPA8 HSPB1 LMNA MATR3 MKI67 NAT10 NOL4 NOL4L NUCLEOLIN NUMA1 PLOD1 PLOD3 PLPPR4 POLDIP3 POLR1E PRPF6 PRPF8 RBBP7 RPL14 RPS4X RPS4Y1 RPS8
SMC1B SNRNP200 TARDBP TCOF1 TFIP11 TOP2A TOP2B TUBA3E TUBB TUBB2A TUBB4B TUBB6 UBA52
